LD pre vs POD1 2 fold
Homo sapiens, Enrichr library Enrichr Users Contributed Lists 2020

Set type: gene lists contributed by users
Resource: https://maayanlab.cloud/Enrichr

Down-regulated or lower (162):
ACAT1, RPS29, SEC24A, GAA, CLPX, ARL3, DBI, NDUFA5, PLOD3, MRPL24, XPO5, TRIP13, RAB6D, FTL, RBM17, IL18, DIMT1, CUL4A, STIM1, ACTR3, RAD23A, INTS3, TPP2, CHAMP1, COX5B,
SRRM2, DLST, SNX3, RCOR3, RNF20, DKC1, IVD, NOP16, DHRS4, GRSF1, GATAD2B, RAB6B, EIF6, AP1M2, GNPDA1, RAB6C, RAC1, FTH1, CTNNBL1, NOP2, NDUFA2, PACSIN2, APOL2, RAP1GDS1, RCOR1,
DHRS4L2, CBS, NCEH1, NCAPG, UAP1, AVL9, AASDHPPT, SERPINA3, DNAJA3, NUFIP2, KRAS, NOC2L, WDR43, MRPL46, SYNGR2, EXOSC9, PDIA5, SF3B4, MYO6, MCCC2, SNAP29, ZNF326, ACAA1, SRRM1, PSMA4,
PTK2, APEX1, DCXR, SNRPF, TMPO, ITGA2, SRSF8, UBE2K, AIF1L, SERPINF2, IWS1, ABCF3, DDX54, UFC1, TBL3, LMAN1, APOL1, KIF11, ITIH2, HPCAL1, RAB6A, CWF19L1, NOP58, PSME2, DCPS,
NRAS, MRPL1, SRSF9, NIFK, EMD, XRN2, LLPH, USP9X, ARFGAP2, SFSWAP, BDH2, HIBADH, SRM, TRMT112, UBQLN4, RRM2, DHRS4L1, USP5, SP100, NUP210, NAT10, SH3GL1, DDAH2, ACADS, LRRFIP2,
RNH1, AP3D1, IPO4, PSMA2, ADNP, DDX42, VTA1, RBBP5, ATP1B3, CNDP2, NPLOC4, NUP62, RAC2, CPNE1, PRPS2, GBF1, PSMA3, F8, NUP85, SIN3A, GATAD2A, PFN2, FLII, MPST, PQBP1,
S100A16, LSM4, PSMB1, DNAJA1, TECR, CNP, DHX30, QSOX2, UGP2, THOC3, NMT1, SKP1
